Ferroptosis suppressors, FerrDb: gene and evidence
Organism: Homo sapiens
Each line gives the evidence, then the gene.

NEAT1 knockdown and overexpression greatly increased and decreased cell death (TUNEL staining, p < 0.05;Figure 2b, c), respectively, and affected MDA levels (p < 0.05; Figure 2d) in A549 cells, further confirming the link between NEAT1 and ferroptosis induction [NEAT1 inhibits Ferroptosis; validated; PMID 33730930] These findings suggest that knockdown of NEAT1 promotes GNA-induced ferroptosis [NEAT1 inhibits Ferroptosis; validated; PMID 36081284] -> NEAT1
PARP inhibition promotes ferroptosis in ovarian cancer cells [PARP1 promotes SLC7A11, SLC7A11 promotes glutathione biosynthesis, glutathione biosynthesis inhibits Lipid ROS, Lipid ROS promotes Ferroptosis; deduced; PMID 33722571] -> PARP1
PARP inhibition promotes ferroptosis in ovarian cancer cells [PARP2 promotes SLC7A11, SLC7A11 promotes glutathione biosynthesis, glutathione biosynthesis inhibits Lipid ROS, Lipid ROS promotes Ferroptosis; deduced; PMID 33722571] -> PARP2
PARP inhibition promotes ferroptosis in ovarian cancer cells [PARP3 promotes SLC7A11, SLC7A11 promotes glutathione biosynthesis, glutathione biosynthesis inhibits Lipid ROS, Lipid ROS promotes Ferroptosis; deduced; PMID 33722571] -> PARP3
PARP inhibition promotes ferroptosis in ovarian cancer cells [PARP4 promotes SLC7A11, SLC7A11 promotes glutathione biosynthesis, glutathione biosynthesis inhibits Lipid ROS, Lipid ROS promotes Ferroptosis; deduced; PMID 33722571] -> PARP4
PARP inhibition promotes ferroptosis in ovarian cancer cells [PARP6 promotes SLC7A11, SLC7A11 promotes glutathione biosynthesis, glutathione biosynthesis inhibits Lipid ROS, Lipid ROS promotes Ferroptosis; deduced; PMID 33722571] -> PARP6
PARP inhibition promotes ferroptosis in ovarian cancer cells [PARP8 promotes SLC7A11, SLC7A11 promotes glutathione biosynthesis, glutathione biosynthesis inhibits Lipid ROS, Lipid ROS promotes Ferroptosis; deduced; PMID 33722571] -> PARP8
PARP inhibition promotes ferroptosis in ovarian cancer cells [PARP9 promotes SLC7A11, SLC7A11 promotes glutathione biosynthesis, glutathione biosynthesis inhibits Lipid ROS, Lipid ROS promotes Ferroptosis; deduced; PMID 33722571] -> PARP9
PARP inhibition promotes ferroptosis in ovarian cancer cells [PARP10 promotes SLC7A11, SLC7A11 promotes glutathione biosynthesis, glutathione biosynthesis inhibits Lipid ROS, Lipid ROS promotes Ferroptosis; deduced; PMID 33722571] -> PARP10
PARP inhibition promotes ferroptosis in ovarian cancer cells [PARP11 promotes SLC7A11, SLC7A11 promotes glutathione biosynthesis, glutathione biosynthesis inhibits Lipid ROS, Lipid ROS promotes Ferroptosis; deduced; PMID 33722571] -> PARP11
PARP inhibition promotes ferroptosis in ovarian cancer cells [PARP12 promotes SLC7A11, SLC7A11 promotes glutathione biosynthesis, glutathione biosynthesis inhibits Lipid ROS, Lipid ROS promotes Ferroptosis; deduced; PMID 33722571] -> PARP12
PARP inhibition promotes ferroptosis in ovarian cancer cells [PARP14 promotes SLC7A11, SLC7A11 promotes glutathione biosynthesis, glutathione biosynthesis inhibits Lipid ROS, Lipid ROS promotes Ferroptosis; deduced; PMID 33722571] -> PARP14
PARP inhibition promotes ferroptosis in ovarian cancer cells [PARP15 promotes SLC7A11, SLC7A11 promotes glutathione biosynthesis, glutathione biosynthesis inhibits Lipid ROS, Lipid ROS promotes Ferroptosis; deduced; PMID 33722571] -> PARP15
PARP inhibition promotes ferroptosis in ovarian cancer cells [PARP16 promotes SLC7A11, SLC7A11 promotes glutathione biosynthesis, glutathione biosynthesis inhibits Lipid ROS, Lipid ROS promotes Ferroptosis; deduced; PMID 33722571] -> PARP16
PDSS2 Inhibits the Ferroptosis of Vascular Endothelial Cells in Atherosclerosis by Activating Nrf2 [PDSS2 promotes Nrf2, Nrf2 inhibits iron content, iron content promotes Ferroptosis, PDSS2 promotes Nrf2, Nrf2 inhibits Lipid ROS, Lipid ROS promotes Ferroptosis, PDSS2 promotes Nrf2, Nrf2 promotes GSH, GSH inhibits Ferroptosis; validated; PMID 33929387] -> PDSS2
Our results suggest that Trx-1 inhibits ferroptosis in PD through regulating GPX4 and GSH [TXN promotes GPX4, GPX4 inhibits Ferroptosis, TXN promotes GSH, GSH inhibits Ferroptosis, TXN inhibits Lpid ROS, Lipid ROS promotes Ferroptosis; validated; PMID 33634378] -> TXN
SENP1 overexpression suppresses ferroptotic cell death of H9c2 cells [SENP1 inhibits Lpid ROS, Lpid ROS promotes Ferroptosis, SENP1 inhibits ACSL4, ACSL4 promotes Ferroptosis; validated; PMID 33746578] SENP1 inhibition enhances erastin-induced ferroptosis of lung cancer cells [SENP1 inhibits A20, A20 promotes ACSL4, ACSL4 promotes Ferroptosis, SENP1 inhibits A20, A20 inhibits SLC7A11, SLC7A11 inhibits Ferroptosis, SENP1 promotes GPX4, GPX4 inhibits Ferroptosis; validated; PMID 35280420] SENP1 inhibits ferroptosis and promotes head and neck squamous cell carcinoma by regulating ACSL4 protein stability via SUMO1 [SENP1 inhibits SUMO1, SUMO1 promotes ACSL4, ACSL4 inhibits GPX4, GPX4 inhibits Ferroptosis; validated; PMID 38186303] SENP1 absence might facilitate ferroptosis to obstruct the development of DLBCL and cisplatin resistance [SENP1 inhibits Ferroptosis; validated; PMID 38708853] -> SENP1
LncRNA OIP5-AS1 inhibits ferroptosis in prostate cancer with long-term cadmium exposure through miR-128-3p/SLC7A11 signaling [OIP5-AS1 inhibits miR-128-3p, miR-128-3p inhibits SLC7A11, SLC7A11 inhibits Ferroptosis, OIP5-AS1 inhibits Fe2, Fe2 promotes Ferroptosis, OIP5-AS1 inhibits iron content, iron content promotes Ferroptosis, OIP5-AS1 promotes GSH, GSH inhibits Ferroptosis; validated; PMID 34051661] OIP5-AS1 inhibition significantly inhibited EC cell viability and proliferation, induced ferroptosis, and downregulated GPX4 levels, while GPX4 reversed these effects [OIP5-AS1 promotes GPX4, GPX4 inhibits Ferroptosis; validated; PMID 35872956] LncRNA OIP5-AS1 inhibits ferroptosis of neural stem cells after SCI [OIP5-AS1 inhibits Ferroptosis; validated; PMID 39309798] -> OIP5-AS1
miR-190a-5p inhibits ferroptosis induced by erastin and RSL3 in H9c2 cells [miR-190a-5p inhibits GLS2, GLS2 promotes Lpid ROS, Lipid ROS promotes Ferroptosis, miR-190a-5p inhibits GLS2, GLS2 promotes MDA, MDA promotes Ferroptosis, miR-190a-5p inhibits GLS2, GLS2 promotes Fe2 accumulation, Fe2 accumulation promotes Ferroptosis; validated; PMID 34111670] -> MIR190A
FGF21 attenuates ferroptosis by promoting HO-1 ubiquitination and degradation [FGF21 promotes FPN, FPN inhibits Fe2+, Fe2+ promotes Ferroptosis, FGF21 promotes FTH, FTH inhibits Fe2+, Fe2+ promotes Ferroptosis, FGF21 promotes FTL, FTL inhibits Fe2+, Fe2+ promotes Ferroptosis, FGF21 promotes GPX4, GPX4 inhibits Ferroptosis, FGF21 promotes NRF2, NRF2 inhibits Ferroptosis, FGF21 inhibits PTGS2, PTGS2 promotes Ferroptosis, FGF21 inhibits Lipid ROS, Lpid ROS promotes Ferroptosis, FGF21 inhibits MDA, MDA promotes Ferroptosis, FGF21 promotes GSH, GSH inhibits Ferroptosis, FGF21 inhibits HO-1, HO-1 promotes Ferroptosis, FGF21 promotes SLC7A11, SLC7A11 inhibits Ferroptosis, FGF21 promotes FTH, FTH inhibits Fe2+, Fe2+ promotes Ferroptosis; validated; PMID 34530349] FGF21 inhibits ferroptosis by activating FGFR1/β-Klotho [FGF21 promotes (FGFR1/β-Klotho), (FGFR1/β-Klotho) inhibits Ferroptosis; validated; PMID 37660729] Further, heme oxygenase-1 aggravated ferroptosis after spinal cord injury, while fibroblast growth factor 21 inhibited ferroptosis by downregulating heme oxygenase-1 [FGF21 inhibits HMOX1, HMOX1 promotes Ferroptosis; deduced; PMID 38051901] FGF21 inhibits ferroptosis caused by mitochondrial damage to promote the repair of peripheral nerve injury [FGF21 promotes ERK, ERK promotes Nrf2, Nrf2 inhibits Ferroptosis; validated; PMID 39376607] It was verified that overexpression of FGF21 relieved COM-induced proliferation inhibition, cell injury, apoptosis, oxidative damage and ferroptosis of RTECs [FGF21 promotes Nrf2, Nrf2 inhibits Ferroptosis; validated; PMID 39188649] The overexpression of FGF21 inhibited ferroptosis and improved cardiac injury and function, whereas the knockdown of FGF21 aggravated ferroptosis and cardiac injury and function in DCM [FGF21 inhibits Ferroptosis; validated; PMID 39488694] FGF21 protects against pulmonary I/R injury via inhibiting ER stress-induced ferroptosis though FGFR1/PPARδ signaling [FGF21 promotes (FGFR1/PPARδ),  (FGFR1/PPARδ) inhibits Ferroptosis; validated; PMID 39366074] -> FGF21
CREB stimulates GPX4 transcription to inhibit ferroptosis in lung adenocarcinoma [CREB1 promotes GPX4, GPX4 inhibits Ferroptosis; deduced; PMID 33846793] CREB1 promotes SCD expression to inhibit ferroptosis [CREB1 promotes SCD, SCD inhibits Ferroptosis; validated; PMID 37957645] -> CREB1
CREB stimulates GPX4 transcription to inhibit ferroptosis in lung adenocarcinoma [CREB3 promotes GPX4, GPX4 inhibits Ferroptosis; deduced; PMID 33846793] -> CREB3
CREB stimulates GPX4 transcription to inhibit ferroptosis in lung adenocarcinoma [CREB5 promotes GPX4, GPX4 inhibits Ferroptosis; deduced; PMID 33846793] -> CREB5
GOT1 suppression potentiates ferroptosis sensitivity [GOT1 inhibits labile iron, labile iron promotes Ferroptosis; validated; PMID 34381026] Exosomal GOT1 Promoted Tumor Cell Growth and Inhibited Ferroptosis [GOT1 promotes NRF2, NRF2 inhibits Ferroptosis; validated; PMID 36497150] GOT1 inhibition contributes to SHK-induced ferroptosis in MM [GOT1 inhibits Ferroptosis; validated; PMID 36387145] De novo pyrimidine biosynthetic complexes support cancer cell proliferation and ferroptosis defence [GOT1 inhibits Ferroptosis; deduced; PMID 37291265] -> GOT1
Tfr1 deletion activates ferroptosis in skeletal muscle upon muscular regeneration [TFRC promotes GPX4, GPX4 inhibits Ferroptosis, TFRC promotes GSH, GSH inhibits Ferroptosis, TFRC inhibits MDA, MDA promotes Ferroptosis, TFRC inhibits Lpid ROS, Lipid ROS promotes Ferroptosis, TFRC inhibits Labile iron, Labile iron promotes Ferroptosis; validated; PMID 33955709] -> TFRC
